# myoblast fate commitment

Organism: Canis lupus familiaris
Source: Gene Ontology annotations
Aspect: biological process
Evidence codes: IEA electronic annotation

The process in which the developmental fate of a cell becomes restricted such that it will develop into a myoblast. A myoblast is a mononucleate cell type that, by fusion with other myoblasts, gives rise to the myotubes that eventually develop into skeletal muscle fibers.

Genes annotated directly (2):
- EPAS1 (endothelial PAS domain protein 1): involved in, IEA
- TCF7L2 (transcription factor 7 like 2): involved in, IEA

Identifier: GO:0048625
Parent terms: is a cell fate commitment; part of myoblast differentiation
